congenital nonprogressive movement disorder with ataxia and eye movement abnormalities
Drosophila melanogaster, Alliance of Genome Resources disease annotations

A syndrome characterized by infantile hypotonia, delayed walking with an ataxic or unsteady gait, speech articulation difficulties, and ptosis, strabismus, or gaze palsies that has material basis in heterozygous mutation in the ESRRG gene on chromosome 1q41.

Identifier: DOID:0070790
Synonyms: CONMAE
Parent terms: is a autosomal dominant disease; is a syndrome
Evidence codes: IEA electronic annotation

Associated genes (1):
- ERR (estrogen-related receptor): implicated via orthology, IEA based on ESRRG (Hsa)
